Set: GOBP_MUSCLE_ORGAN_DEVELOPMENT
Species: Mus musculus
Database: MSigDB 2026.2.Mm, GO biological process
Description: muscle organ development
Exact source: GO:0007517

Members (352):
Six4, Fer1l6, Myocd, Kel, Lama5, Hdac9, Zfp689, Bcl2, Tgfbr1, Rcan1, Myh6, Hivep3, Tbx1, Cryab, Mcub, Rbpj, Emd, Lef1, Ep300, Ybx3, Mnx1, Lmod3, Tcap, Chat, Chrnd,
Ky, Pitx2, Myl2, Tifab, Fgf3, Homer1, Met, Cops2, Zbtb18, Prox1, Cited2, Pou4f1, Adarb1, Ednra, Wnt2, Zbtb42, Hey2, Tll2, Gja1, Mir675, Vangl2, Dll4, Acta1, Sfmbt1, Fhl1,
Hdac4, Nphs1, Cntf, Col6a1, Chd7, Foxp2, Dtnbp1, Nras, Tpm1, Mir669a-2, Ryr2, Negr1, Mir145a, Uqcc2, Prkaa1, Shox2, Wnt3a, Neurl1a, Jph1, Mettl8, Dner, Mrtfb, Sox11, Vamp5, Igf2,
Serp1, Plec, Ccm2l, Nln, Fhl4, Mbnl1, Vax1, Hmgcr, Foxn2, Heg1, Hand1, Casq1, Myorg, Shh, Hsd17b1, Scn8a, Mstn, Asb2, Cntnap1, Bmp2, Maff, Ero1a, Tcf7l2, Chrna1, Fktn,
Col19a1, Ttn, Hdac7, Atf3, Fxr1, Stac3, Spg11, Fzd2, Myh15, Disp1, Tsc22d3, Creb1, Zfpm1, Wnt10b, Arrdc2, Usp2, Cyp26b1, Zfpm2, Snw1, Cdk5, Msc, Mef2d, Msx1, H1f5, Angpt1,
Med1, Dmd, Wt1, Actn3, Bmpr1a, Gpx1, Nr2f2, Ube4b, Eln, Gpcpd1, Sirt6, Egr1, Tnnt2, Smyd1, Bcl9l, Mylk, Vps13b, Kat8, Abcc9, Tcf15, Bin3, Mettl21c, Pmp22, Smad4, Pax7,
Nog, Boc, Epor, Sox15, S1pr1, Capn3, Scx, Ppif, Hoxd9, Lrp2, Large1, Sgcb, Mapk14, Rb1, Tcf21, Lox, Nf1, Hmg20b, Phox2b, Neurog1, Mymx, Ctnnb1, Sox8, Tnnc1, Akirin1,
Notch1, Foxc2, Lmna, Foxh1, Tgfb2, P2rx2, Myom1, Myl3, Mir214, Six1, Lemd3, Bmp4, Il6, Isl1, Gtf3c5, Myf6, Xk, Jph2, Rxra, Egln1, Ankrd1, Trim72, Gpc1, Col3a1, Myf5,
Myc, Actc1, Gmppa, Smo, Bmal1, Svil, Mir143, Psma6, Fbxo22, Etv1, Twist1, Ankrd2, Mkx, Ccnt2, Ddx5, Dmrta2, Mylpf, Ryr1, Col11a1, Adrb2, Arid5b, Tgfb1, Coprs, Synb, Klhl40,
Cacna1s, Ankrd33, Ddx17, Gsc, Myog, Erbb3, Foxl2, Vgll2, Fos, Snhg15, Mtss1, Foxc1, Smad3, Nr1d2, Hlx, Nkx2-5, Foxp1, Ark2n, Myl6b, Plagl1, Rhoa, Myh7, Nrg1, Cav1, Des,
Nfatc3, Myl6, Tnni3, Dsp, Btg2, Myoz3, Naglu, Crhr2, Klhl41, Scn11a, Eomes, Egr2, Cntnap2, Skil, Smtnl1, Mtm1, Efemp2, Nupr1, Cntfr, Ppp3cb, Mir669a-3, Xirp2, Luc7l, Selenon, Ass1,
Pax3, Eng, Cdon, Dll1, Smad7, Alx4, Klf5, Hspa8, Rbm24, Fgfr2, Bdnf, Vps54, Megf10, Lemd2, Bmp10, Fkbp1a, Eef2, Hdac5, Chkb, S100b, Vrk3, Hlf, Cfl2, Gm20517, Sap30,
Asnsd1, Nr4a1, Ephb1, Tbx20, B4galnt2, Sirt2, Myt1, Nfix, Myoz2, Ppp3ca, Meox2, Cenpf, Rtl1, Fgfrl1, Flnb, Myod1, Pax5, Fkrp, Chd2, Heyl, Popdc1, Myoz1, Fgf8, Rps6kb1, Stra6,
Hey1, Ptcd2, Myh14, Sin3b, Gata4, Epo, Tgfbr3, Lif, Rbfox1, Pkp2, Pitx1, Klk1b1, Rpl3l, Cflar, Ly6e, Mybpc3, Srpk3, Ski, Mef2c, Tnni1, Bcl2l13, Cav2, Mylk2, Fzd1, Bcl9,
Hoxd10, Usp19
